# 90S preribosome (GO:0030686)

Organism: Danio rerio
Source: FishEnrichr library GO Cellular Component 2018
Set type: genes annotated to a Gene Ontology cellular component

Genes (10):
heatr1, noc4l, rsl1d1, bms1, rrp36, noc2l, utp4, utp20, kri1, srfbp1
